Organism: Homo sapiens
Source: Probes & Drugs

Targets (6):
- CA14 (carbonic anhydrase 14): biochemical pActivity 7.19
- CA2 (carbonic anhydrase 2): biochemical pActivity 7.26
- CA1 (carbonic anhydrase 1): biochemical pActivity 5.97
- CA4 (carbonic anhydrase 4): biochemical pActivity 5.87
- CA9 (carbonic anhydrase 9): biochemical pActivity 7.27
- CA12 (carbonic anhydrase 12): biochemical pActivity 7.35

Compound: PD182165
